# acute biphenotypic leukemia

Organism: Mus musculus
Source: Rat Genome Database disease ontology annotations
Evidence codes: IMP mutant phenotype; ISO sequence orthology

An acute leukemia that is characterized by the occurrence of more than one type of leukemia at the same time resulting from either the occurrence of blasts which coexpress myeloid and T or B lineage antigens or concurrent B and T lineage antigens.

Genes annotated directly (2):
- Dot1l (DOT1 like histone lysine methyltransferase): treatment, ISO PMID:23801631
- Rnf20 (ring finger protein 20): disease progression, IMP PMID:23412334

Identifier: DOID:9953
Synonyms: acute B and T cell leukemia; acute biphenotypic leukemias; acute lymphocytic leukemia, B and T cell; B and T cell acute lymphoblastic leukemia; B- and T-cell mixed leukemia; Hybrid Acute Leukemia
Parent terms: is a T-cell non-Hodgkin lymphoma; is a acute leukemia
